MYCN (MYCN proto-oncogene, bHLH transcription factor)
Homo sapiens, ChEA3 tissue library, breast

Content: genes co-expressed with the factor in samples of this tissue

Co-expressed genes (300):
OR5D17P, RP11-613M5.1, CCDC116, CTRB2, OR1X1P, KRT17P1, RP11-333A23.2, RP11-794P6.2, KRT79, AK8, ADRA1D, KRT17P2, OR5A1, AC000095.9, CAMK1G, CTD-2503O16.3, LRRD1, TAS1R3, FOXD2, DNAJC19P1, RP11-1236K1.8, RP11-403B2.3, RP11-113K21.1, GDF3, CSPG4P10,
SIGLEC29P, GOLGA6B, RCC2P1, RP11-71B7.1, RP11-534P19.1, PLA2G2E, ASS1P4, GCM2, OR1X5P, NRG2, SHANK1, LA16C-349E11.1, RP11-498M14.2, RTEL1P1, CH17-223I5.7, SLC25A6P4, RP11-561C5.7, MTND1P33, CH17-223I5.1, PRELID3BP2, SAPCD2P1, SNX18P24, LYPLA2P1, RP11-684B20.1, RPL23P11,
RP11-331H2.4, CYP2C56P, RP11-588F10.1, GRPEL2P3, RP11-356O22.4, IGHV1-17, MPO, RP1-253B10.1, MOS, RP11-807H22.6, RP11-106M3.5, MEFV, RP5-1136G2.1, CRYBB3, DGKZP1, RP11-1030E3.2, NATP, BECN1P2, PDE9A, AC007325.1, STPG3, RP5-860F19.8, GOLGA8Q, TTC23L, RP11-366M4.15,
IGFL1P2, MRPL22P1, PDHA2, CTD-2324A24.2, KRT127P, GAPDHP36, HMGN2P46, AP000648.3, FAM218BP, RP11-529A4.16, CAMK2A, RP1-276J11.3, RP13-210D15.4, LRRC52, INHCAP, AC226150.3, RBP3, GAPDHP37, UBE2CP1, RPL29P32, ACTR3P2, RP11-524L6.4, AC016908.1, LDHAP1, GCSHP4,
ARAFP2, MTCO3P31, RP5-849L7.1, RP11-613H2.3, GALNT9, RP11-271K11.5, C11orf71, PSMB11, RP11-626I20.1, RP11-263K4.1, INPP5A, RP11-1H8.6, ANG, RP1-106C24.1, VN1R37P, AC080002.1, KRT18P43, AC136616.1, NRADDP, CTD-3148I10.9, TPST2P1, RP11-2A1.1, POM121B, AP000445.2, RPS26P55,
PPP1R1AP2, RP4-801G22.3, RPSAP37, RP11-573C10.1, C12orf42, LRRC37A12P, ARPC3P5, STRA8, AC008984.6, SNX18P25, CTD-2353N24.1, PRTN3, MYO15A, GOLGA8CP, H2BW1, RP1-37N7.5, FRG2LP, KRTAP25-1, SEPHS1P6, NPHP3-ACAD11, KCNN1, RP11-795A2.3, OPTC, RP11-550I15.1, CCDC200,
RP11-589M4.4, OCSTAMP, LIN7B, KRT8P26, AC114812.5, SLC10A2, OR4C12, AC130360.8, OTOL1, RP11-163O19.11, IGHV7-81, GOLGA8DP, TBXT, SLC2A8, CCDC92, CELF6, CACNA1E, CYP2G2P, MYF5, KRT126P, KRTAP19-4, ELOA2, RP11-440D17.6, ADAMTS7P4, CKB,
MS4A18, AC104389.31, ATP5F1AP1, ALG1L10P, CTB-31N19.2, TRAF7, RP11-432M8.20, NUDT14, NUTM2B, OR1G1, SPMAP2, RP13-395E19.2, OR6Q1, SPSB4, OR5BA1P, KB-1090H4.2, RP11-21G15.1, RP11-252O18.2, MEF2B, CTD-2012B7.1, RP11-692C23.1, BCL9P1, TRBV29-1, RP11-751L19.1, PRSS46P,
ABHD17AP5, FAM194C, AC012075.1, GRIK3, IGKV2-14, ABCF3, RNF19BPX, CLUHP8, PRR32, RP3-401D24.1, FRG2MP, TTLL8, RP11-95I19.1, NKIRAS2, RP11-167N4.4, NLRP9P1, TBC1D3P5, FOXB1, FSCB, RUFY4, UGT1A13P, RP11-215G15.4, STK24P1, ST13P2, UMOD,
RP11-351I21.6, DNM1P51, RP11-313E19.1, CTXND1, SLC22A13, OR51L1, C3orf86P, LCT, SLC17A3, RPS4XP1, RP5-1193P9.2, RP11-146D12.6, RP11-327I22.3, OR11J5P, RP11-748H22.1, RP11-298A10.1, ASB10, POLR2MP1, PVALEF, CEP83, VENTXP5, LTK, RELT, PRAMEF31P, MBOAT4,
RP11-232D9.1, KRT18P16, MAP1LC3C, TRIM46, PPP2R3B, HNRNPA1P31, NIPA2P2, BARHL1, HNRNPA3P10, RGS8, BEND5, SLC4A3, USP44, MMP26, RP1-102E24.6, OR6C69P, CEP76, DUX4L26, TMEM216, NLRP14, RASSF5, CH17-333M13.1, RAB42P1, TUBB4AP1, TRBV7-6,
RP11-309L24.4, GPR162, VTI1A, SLC15A1, RP11-5N19.3, RP11-339B21.8, TBC1D3B, NLRP2B, B9D1, KB-1517D11.2, HNRNPA1P17, AC068042.1, R3HDM2P1, DLEC1P1, LIAT1, RIN1, OR13E1P, PANX3, OR6K2, AACSP1, RP11-211N8.6, TMED10P2, RP11-822E23.6, ELFN2, PKMP2
